positive regulation of sclerotome development
Sus scrofa, Gene Ontology annotations

Any process that increases the rate, frequency, or extent of the progression of the sclerotome over time, from its initial formation to the mature structure. The sclerotome is the portion of the somite that will give rise to a vertebra.

Identifier: GO:0061189
Parent terms: is a positive regulation of developmental process; is a regulation of sclerotome development
Regulates: positively regulates sclerotome development
Aspect: biological process
Evidence codes: IEA electronic annotation

Genes annotated directly (1):
- SHH (sonic hedgehog signaling molecule): involved in, IEA
